Organism: Caenorhabditis elegans
Source: WormEnrichr library GO Biological Process AutoRIF Predicted zscore
Set type: genes predicted for the term from their co-expression with genes already linked to it

Genes (174):
ags-3, alr-1, anoh-2, arr-1, arrd-4, asd-1, atf-6, atg-13, B0250.12, B0546.4, baz-2, bed-1, bet-2, bug-1, C05D9.7, C05E11.3, C06A6.2, C09E7.4, C16H3.3, C29H12.6, C33A11.2, C34F6.9, C52B9.8, cam-1, cbp-1,
cdc-14, cdc-25.2, cdl-1, ceh-20, ceh-58, ceh-6, cfz-2, chd-7, chdp-1, cls-3, cnt-2, coh-1, daf-1, daf-19, dcap-2, dct-1, ddr-2, dpff-1, dpy-21, dpy-27, dsh-1, efn-4, egl-27, egrh-1, ehs-1,
elks-1, epc-1, epg-7, eya-1, F10E7.9, F12F6.1, F14B6.2, F20C5.6, F31A3.5, F35A5.8, F38B7.3, F46H5.4, F57A8.1, flcn-1, fmil-1, fox-1, gei-4, gldi-4, gogo-1, grk-1, hmg-1.2, hmp-1, hmr-1, hpk-1, hsf-1,
htz-1, ing-3, inx-3, jip-1, jmjd-2, jnk-1, K09F5.6, K10C3.4, kal-1, ksr-1, kvs-2, lag-1, lat-1, ldb-1, let-19, let-526, lgg-2, lin-25, lin-59, lin-66, lsy-12, lsy-22, M02E1.1, M03C11.1, mab-20,
magi-1, mapk-15, mbk-2, mec-8, mig-38, miz-1, mtm-3, mvb-12, ncx-3, nfyb-1, nhl-3, nhr-20, nhr-4, nhr-71, nlr-1, noca-1, nra-3, nrx-1, nsy-1, otub-4, pac-1, pbrm-1, peli-1, pha-4, pkn-1,
pmk-2, pqn-41, pqn-65, ptp-3, R04E5.8, R09F10.3, rbr-2, rga-6, rgs-1, rgs-6, sax-3, sdn-1, set-16, skr-21, snx-27, sop-2, sor-1, spat-3, sto-4, sup-17, sur-2, swsn-4, swsn-7, syd-1, T10B5.4,
T14B4.8, T23F11.4, tam-1, tbc-8, ten-1, tol-1, tres-1, unc-119, unc-26, unc-40, unc-41, unc-73, unc-84, vab-1, vab-3, W03G11.4, W05H9.2, wnk-1, xpo-1, Y71A12B.18, zag-1, zfp-1, ZK484.3, ZK829.9

Set: negative regulation of protein phosphorylation (GO:0001933)
